Organism: Drosophila melanogaster
Source: Gene Ontology annotations
Aspect: biological process
Evidence codes: IBA biological aspect of ancestor; ISS sequence or structural similarity

Genes annotated directly (5):
- CG11679 (uncharacterized protein): involved in, ISS; IBA
- CG13458 (uncharacterized protein): involved in, ISS
- CG31244 (uncharacterized protein): involved in, IBA
- CG4957 (uncharacterized protein): involved in, ISS; IBA
- CG7849 (uncharacterized protein): involved in, IBA

GO term: positive regulation of mitochondrial translation
Any process that activates or increases the frequency, rate or extent of the chemical reactions and pathways resulting in the formation of proteins by the translation of mRNA in a mitochondrion.
Identifier: GO:0070131
Synonyms: positive regulation of mitochondrial protein anabolism; positive regulation of mitochondrial protein biosynthesis; positive regulation of mitochondrial protein formation; positive regulation of mitochondrial protein synthesis
Parent terms: is a positive regulation of translation; is a regulation of mitochondrial translation
Regulates: positively regulates mitochondrial translation
